regulation of synaptic assembly at neuromuscular junction
Mus musculus, Gene Ontology annotations

Any process that modulates the frequency, rate or extent of synaptic assembly at neuromuscular junctions.

Identifier: GO:0008582
Parent terms: is a regulation of developmental growth; is a regulation of synapse assembly; is a regulation of neuromuscular junction development
Regulates: regulates synaptic assembly at neuromuscular junction
Child terms with annotated genes: negative regulation of synaptic assembly at neuromuscular junction (1); positive regulation of synaptic assembly at neuromuscular junction (3)
Aspect: biological process
Evidence codes: IBA biological aspect of ancestor; IEA electronic annotation; IGI genetic interaction; IMP mutant phenotype

Genes annotated directly (5):
- Agrn (agrin): acts upstream of or within, IMP PMID:11018052
- Musk (muscle, skeletal, receptor tyrosine kinase): acts upstream of or within, IMP PMID:8653786 | involved in, IEA
- Colq (collagen like tail subunit of asymmetric acetylcholinesterase): acts upstream of or within, IMP PMID:20053883
- Six1 (sine oculis-related homeobox 1): acts upstream of or within, IGI with Six4 PMID:21884692
- Six4 (sine oculis-related homeobox 4): acts upstream of or within, IGI with Six1 PMID:21884692

Genes annotated directly: involved in, IBA (5):
- Pdzd11 (PDZ domain containing 11)
- Lin7b (lin-7 homolog B, crumbs cell polarity complex component)
- Lin7a (lin-7 homolog A, crumbs cell polarity complex component)
- Mycbp2 (MYC binding protein 2, E3 ubiquitin protein ligase)
- Lin7c (lin-7 homolog C, crumbs cell polarity complex component)

Further genes annotated to more specific terms (1):
Gsk3b
